negative regulation of appetite (GO:0032099)
Homo sapiens, miEAA, GO Annotations indirect mature

microRNAs (58):
- hsa-miR-10b-5p
- hsa-miR-1233-5p
- hsa-miR-124-3p
- hsa-miR-1249-5p
- hsa-miR-129-5p
- hsa-miR-1305
- hsa-miR-130a-3p
- hsa-miR-130b-3p
- hsa-miR-130b-5p
- hsa-miR-141-3p
- hsa-miR-186-5p
- hsa-miR-196b-5p
- hsa-miR-19a-3p
- hsa-miR-19b-3p
- hsa-miR-208a-3p
- hsa-miR-208b-3p
- hsa-miR-21-5p
- hsa-miR-22-3p
- hsa-miR-27a-5p
- hsa-miR-30c-1-3p
- hsa-miR-30c-2-3p
- hsa-miR-335-3p
- hsa-miR-335-5p
- hsa-miR-33a-5p
- hsa-miR-34a-5p
- hsa-miR-3658
- hsa-miR-3671
- hsa-miR-3689d
- hsa-miR-4426
- hsa-miR-4647
- hsa-miR-4651
- hsa-miR-4662b
- hsa-miR-4699-5p
- hsa-miR-4753-3p
- hsa-miR-4755-3p
- hsa-miR-4779
- hsa-miR-499a-5p
- hsa-miR-5006-5p
- hsa-miR-519c-3p
- hsa-miR-519d-3p
- hsa-miR-548d-5p
- hsa-miR-5692a
- hsa-miR-607
- hsa-miR-608
- hsa-miR-6089
- hsa-miR-6731-5p
- hsa-miR-6756-5p
- hsa-miR-6757-5p
- hsa-miR-6766-5p
- hsa-miR-6778-5p
- hsa-miR-6788-5p
- hsa-miR-6797-5p
- hsa-miR-6851-5p
- hsa-miR-6878-5p
- hsa-miR-7856-5p
- hsa-miR-8085
- hsa-miR-9-3p
- hsa-miR-9-5p
